PHENOXYBENZAMINE
Homo sapiens, Probes & Drugs

Targets (58):
- ADORA3 (adenosine A3 receptor): biochemical pActivity 4.52
- ADRA1A (adrenoceptor alpha 1A): antagonist; biochemical pActivity 7.81; cellular pActivity 6.47
- ADRA1B (adrenoceptor alpha 1B): biochemical pActivity 8.74
- ADRA1D (adrenoceptor alpha 1D): antagonist; biochemical pActivity 8.4
- ADRA2A (adrenoceptor alpha 2A): antagonist; cellular pActivity 5.5
- ADRA2B (adrenoceptor alpha 2B): antagonist; biochemical pActivity 7.45
- ADRA2C (adrenoceptor alpha 2C): antagonist; biochemical pActivity 5.68
- ADRB2 (adrenoceptor beta 2): binding agent
- ALDH1A1 (aldehyde dehydrogenase 1 family member A1): biochemical pActivity 4.5
- ALOX15 (arachidonate 15-lipoxygenase): biochemical pActivity 4.55
- CALM1 (calmodulin 1): inhibitor
- CALM2 (calmodulin 2): inhibitor
- CALM3 (calmodulin 3): inhibitor
- CHRM1 (cholinergic receptor muscarinic 1): biochemical pActivity 5.16
- CHRM2 (cholinergic receptor muscarinic 2): cellular pActivity 5.0
- CHRM3 (cholinergic receptor muscarinic 3): biochemical pActivity 4.96
- CYP3A4 (cytochrome P450 family 3 subfamily A member 4): biochemical pActivity 5.9
- DRD1 (dopamine receptor D1): biochemical pActivity 6.92
- DRD2 (dopamine receptor D2): biochemical pActivity 6.92
- DRD3 (dopamine receptor D3): biochemical pActivity 6.92
- DRD4 (dopamine receptor D4): biochemical pActivity 6.92
- DRD5 (dopamine receptor D5): biochemical pActivity 6.92
- ESR1 (estrogen receptor 1): biochemical pActivity 4.8
- GLA (galactosidase alpha): biochemical pActivity 4.95
- GROL: biochemical pActivity 4.4
- GROS: biochemical pActivity 4.4
- HIF1A (hypoxia inducible factor 1 subunit alpha): biochemical pActivity 4.9
- HRH1 (histamine receptor H1): biochemical pActivity 5.52
- HRH3 (histamine receptor H3): biochemical pActivity 4.58
- HSPD1 (heat shock protein family D (Hsp60) member 1): biochemical pActivity 4.11
- HSPE1 (heat shock protein family E (Hsp10) member 1): biochemical pActivity 4.11
- HTR1A (5-hydroxytryptamine receptor 1A): cellular pActivity 4.77
- HTR2A (5-hydroxytryptamine receptor 2A): cellular pActivity 5.64
- HTR2B (5-hydroxytryptamine receptor 2B): cellular pActivity 5.22
- HTR2C (5-hydroxytryptamine receptor 2C): biochemical pActivity 4.75
- HTR7 (5-hydroxytryptamine receptor 7): biochemical pActivity 8.38
- KCNH2 (potassium voltage-gated channel subfamily H member 2): biochemical pActivity 4.75
- KDM4E (lysine demethylase 4E): biochemical pActivity 4.55
- KMT2A (lysine methyltransferase 2A): biochemical pActivity 4.8
- LEF: biochemical pActivity 4.6
- LMNA (lamin A/C): biochemical pActivity 8.3
- MEN1 (menin 1): biochemical pActivity 4.8
- NFO: biochemical pActivity 5.05
- NPSR1 (neuropeptide S receptor 1): biochemical pActivity 4.85
- OPRD1 (opioid receptor delta 1): biochemical pActivity 4.85
- OPRM1 (opioid receptor mu 1): biochemical pActivity 5.05
- SCN1A (sodium voltage-gated channel alpha subunit 1): biochemical pActivity 4.35
- SCN2A (sodium voltage-gated channel alpha subunit 2): biochemical pActivity 4.35
- SCN3A (sodium voltage-gated channel alpha subunit 3): biochemical pActivity 4.35
- SLC22A1 (solute carrier family 22 member 1): cellular pActivity 5.2
- SLC22A2 (solute carrier family 22 member 2): cellular pActivity 5.31
- SLC22A3 (solute carrier family 22 member 3): cellular pActivity 5.21
- SLC6A2 (solute carrier family 6 member 2): biochemical pActivity 4.82
- SLC6A3 (solute carrier family 6 member 3): biochemical pActivity 5.29
- TDP1 (tyrosyl-DNA phosphodiesterase 1): biochemical pActivity 4.95
- TGR: biochemical pActivity 4.6
- THRB (thyroid hormone receptor beta): biochemical pActivity 4.0
- TSHR (thyroid stimulating hormone receptor): biochemical pActivity 7.2
